Organism: Caenorhabditis elegans
Source: Alliance of Genome Resources curated wild-type expression

Genes expressed here (66):
- cle-1 (Collagen alpha-1(XVIII) chain;Endostatin domain-containing protein;Fibronectin type-III domain-containing protein): (Nematoda Life Stage, in situ reporter) PMID:11257122
- tyra-3 (G-protein coupled receptors family 1 profile domain-containing protein): (Nematoda Life Stage, in situ reporter) PMID:21412235; (Nematoda Life Stage, in situ reporter) PMID:18057198
- acr-5 (Acetylcholine receptor subunit alpha-type acr-5): (Nematoda Life Stage, in situ reporter) PMID:33378642
- qdpr-1 (Dihydropteridine reductase): (Nematoda Life Stage, in situ reporter) PMID:25808955
- asic-1 (Degenerin-like protein asic-1): (Nematoda Life Stage, in situ reporter) PMID:19037257; (Nematoda Life Stage, in situ reporter) PMID:36200489
- ceh-74 (Homeobox domain-containing protein): (L4 larva Ce, in situ reporter) PMID:32814896
- ceh-21 (Homeobox protein ceh-21): (L4 larva Ce, in situ reporter) PMID:32814896
- nid-1 (Nidogen): (Nematoda Life Stage, RNA in situ) PMID:10753123
- ceh-40 (Homeobox protein ceh-40): (Nematoda Life Stage, in situ reporter) PMID:23788625
- acc-2 (Acetylcholine-gated chloride channel subunit acc-2): (Nematoda Life Stage, in situ reporter) PMID:33378642
- ceh-43 (Homeobox domain-containing protein;Homeobox protein ceh-43): (L4 larva Ce, in situ reporter) PMID:32814896
- ceh-38 (Homeobox protein ceh-38;One cut domain family member): (L4 larva Ce, in situ reporter) PMID:32814896
- vab-3 (Paired box protein 6 homolog): (L4 larva Ce, in situ reporter) PMID:32814896
- bas-1 (Aromatic-L-amino-acid decarboxylase): (Nematoda Life Stage, in situ reporter) PMID:15287963; (Nematoda Life Stage, in situ reporter) PMID:33378642
- trp-4 (Ion transport domain-containing protein): (Nematoda Life Stage, in situ reporter) PMID:33378642
- ceh-100 (Homeobox domain-containing protein): (L4 larva Ce, expression assay) PMID:32814896
- mdl-1 (Mad-like protein 1): (Nematoda Life Stage, in situ reporter) PMID:9764821
- tsp-17 (Tetraspanin-17): (Nematoda Life Stage, in situ reporter) PMID:25474638
- ttll-11 (Tubulin polyglutamylase ttll-11): (Nematoda Life Stage, in situ reporter) PMID:29129530
- octr-1 (G-protein coupled receptors family 1 profile domain-containing protein): (Nematoda Life Stage, in situ reporter) PMID:18057198
- ceh-41 (Homeobox domain-containing protein): (L4 larva Ce, in situ reporter) PMID:32814896
- lgc-41 (Ligand-Gated ion Channel): (Nematoda Life Stage, in situ reporter) PMID:36413500
- lin-41 (Protein lin-41): (Nematoda Life Stage, expression assay) PMID:35622497
- dop-3 (Dopamine receptor 3): (Nematoda Life Stage, in situ reporter) PMID:33378642
- tbb-4 (Tubulin beta-4 chain): (Nematoda Life Stage, in situ reporter) PMID:20421600
- efhc-1 (DM10 domain-containing protein): (Nematoda Life Stage, in situ reporter) PMID:30810526; (Nematoda Life Stage, in situ reporter) PMID:27193298; 1 more
- egl-43 (Zinc finger protein egl-43): (Nematoda Life Stage, immunohistochemistry) PMID:10049362
- ceh-39 (Homeobox protein ceh-39): (L4 larva Ce, in situ reporter) PMID:32814896
- unc-47 (Vesicular GABA transporter): (Nematoda Life Stage, in situ reporter) PMID:27740909
- atat-2 (Alpha-tubulin N-acetyltransferase 2): (Nematoda Life Stage, in situ reporter) PMID:21068373
- mapk-15 (Mitogen-activated protein kinase 15): (Nematoda Life Stage, in situ reporter) PMID:28745435; (Nematoda Life Stage, in situ reporter) PMID:28842414; 1 more
- ceh-48 (One cut domain family member): (L4 larva Ce, in situ reporter) PMID:32814896
- nsy-7 (Transcription factor nsy-7): (L4 larva Ce, in situ reporter) PMID:32814896
- ceh-89 (Homeodomain-only protein): (L4 larva Ce, expression assay) PMID:32814896
- flp-22 (SPSAKWMRF-amide 3): (Nematoda Life Stage, in situ reporter) PMID:15236235
- cat-2 (Biopterin-dependent aromatic amino acid hydroxylase family profile domain-containing protein;Tyrosine 3-monooxygenase): (Nematoda Life Stage, in situ reporter) PMID:10572056; (Nematoda Life Stage, in situ reporter) PMID:12887685
- ace-1 (Acetylcholinesterase 1): (Nematoda Life Stage, in situ reporter) PMID:10438595
- ceh-44 (Homeobox protein cut-like ceh-44): (L4 larva Ce, expression assay) PMID:32814896
- nphp-2 (ANK_REP_REGION domain-containing protein): (Nematoda Life Stage, in situ reporter) PMID:25501555
- zfh-2 (Zinc Finger and Homeobox;Zinc finger homeobox protein 4;Zinc finger protein): (L4 larva Ce, expression assay) PMID:32814896
- ceh-82 (Homeobox domain-containing protein): (L4 larva Ce, in situ reporter) PMID:32814896
- ptc-3 (Protein patched homolog 3): (Nematoda Life Stage, in situ reporter) PMID:21215260
- dat-1 (Sodium-dependent dopamine transporter): (Nematoda Life Stage, immunohistochemistry) PMID:18094261; (Nematoda Life Stage, in situ reporter) PMID:30240421; 5 more
- srab-12 (Serpentine Receptor, class AB (class A-like)): (Nematoda Life Stage, in situ reporter) PMID:15618405
- unc-9 (Innexin;Innexin unc-9): (Nematoda Life Stage, in situ reporter) PMID:19621339
- alr-1 (Homeobox ARX homolog alr-1): (L4 larva Ce, in situ reporter) PMID:32814896
- tba-9 (Tubulin alpha chain): (Nematoda Life Stage, in situ reporter) PMID:20421600
- gpa-18 (G Protein, Alpha subunit): (Nematoda Life Stage, in situ reporter) PMID:33378642
- arrd-17 (Arrestin domain-containing protein 17): (Nematoda Life Stage, in situ reporter) PMID:22300764
- nhr-67 (Nuclear hormone receptor family member nhr-67): (Nematoda Life Stage, in situ reporter) PMID:19641012
- dop-2 (Dopamine receptor 2): (Nematoda Life Stage, in situ reporter) PMID:12887685
- exc-7 (RRM domain-containing protein): (newly molted young adult hermaphrodite Ce, expression assay) PMID:32550450
- ceh-30 (Homeobox protein ceh-30): (L4 larva Ce, in situ reporter) PMID:32814896
- cat-1 (Major facilitator superfamily (MFS) profile domain-containing protein): (Nematoda Life Stage, immunohistochemistry) PMID:9870940
- che-2 (WD_REPEATS_REGION domain-containing protein): (Nematoda Life Stage, in situ reporter) PMID:10518500
- sin-3 (Paired amphipathic helix protein sin-3): (Nematoda Life Stage, in situ reporter) PMID:17506990
- sulp-2 (STAS domain-containing protein): (Nematoda Life Stage, in situ reporter) PMID:15814591
- arrd-4 (Arrestin C-terminal-like domain-containing protein): (Nematoda Life Stage, in situ reporter) PMID:33378642
- ceh-58 (Homeobox domain-containing protein): (L4 larva Ce, expression assay) PMID:32814896
- pnc-1 (nicotinamidase): (Nematoda Life Stage, in situ reporter) PMID:24753121
- hlh-13 (Helix-loop-helix protein 13): (Nematoda Life Stage, in situ reporter) PMID:25340742; (all stages Ce, in situ reporter) PMID:19103192
- flp-12 (FMRF-Like Peptide): (Nematoda Life Stage, in situ reporter) PMID:33378642
- osm-6 (Intraflagellar transport protein 52 C-terminal domain-containing protein): (Nematoda Life Stage, in situ reporter) PMID:9475731
- ceh-88 (Homeobox domain-containing protein): (L4 larva Ce, in situ reporter) PMID:32814896
- sng-1 (Synaptogyrin homolog 1): (Nematoda Life Stage, in situ reporter) PMID:21689733
- cat-4 (GTP cyclohydrolase 1): (Nematoda Life Stage, in situ reporter) PMID:25808955

Structure: CEPVR
Cephalic neurons, contain dopamine
Identifier: WBbt:0004931
Parent terms: is a CEP; is a head neuron; is a embryonic cell; part of anterior ganglion (post); part of cephalic sensillum ventral right
